# ZNF554

Organism: Homo sapiens
Source: miEAA, miRTarBase mature

microRNAs (81):
hsa-miR-8055 hsa-miR-6859-3p hsa-miR-371a-5p hsa-miR-373-3p hsa-miR-6131 hsa-miR-6727-3p hsa-miR-3672 hsa-miR-5007-5p hsa-miR-612 hsa-miR-1224-3p hsa-miR-744-3p hsa-miR-6821-3p hsa-miR-6819-3p hsa-miR-520b-3p hsa-miR-302a-3p hsa-miR-6790-3p hsa-miR-4279 hsa-miR-4722-3p hsa-miR-6760-3p hsa-miR-1285-3p hsa-miR-4524b-3p hsa-miR-6879-3p hsa-miR-6860 hsa-miR-371b-5p hsa-miR-4639-3p
hsa-miR-2276-3p hsa-miR-3973 hsa-miR-3187-5p hsa-miR-6773-3p hsa-miR-4299 hsa-miR-6843-3p hsa-miR-1976 hsa-miR-6506-5p hsa-miR-619-5p hsa-miR-6747-3p hsa-miR-640 hsa-miR-6890-3p hsa-miR-769-5p hsa-miR-6513-3p hsa-miR-5189-5p hsa-miR-372-5p hsa-miR-4797-5p hsa-miR-1247-3p hsa-miR-6864-3p hsa-miR-520e-3p hsa-miR-5089-5p hsa-miR-1306-5p hsa-miR-1228-3p hsa-miR-6846-3p hsa-miR-4524a-3p
hsa-miR-302b-3p hsa-miR-372-3p hsa-miR-6877-3p hsa-miR-302d-3p hsa-miR-1304-3p hsa-miR-616-5p hsa-miR-1208 hsa-miR-302e hsa-miR-5003-3p hsa-miR-4786-5p hsa-miR-3605-5p hsa-miR-377-3p hsa-miR-520a-3p hsa-miR-6848-3p hsa-miR-361-5p hsa-miR-6894-5p hsa-miR-1245a hsa-miR-129-5p hsa-miR-6794-3p hsa-miR-302c-3p hsa-miR-661 hsa-miR-520g-3p hsa-miR-490-3p hsa-miR-378a-5p hsa-miR-500b-3p
hsa-miR-3663-5p hsa-miR-8079 hsa-miR-373-5p hsa-miR-520h hsa-miR-520d-3p hsa-miR-520c-3p
